microRNA set: positive regulation of endoplasmic reticulum unfolded protein response (GO:1900103)
Species: Homo sapiens
Database: miEAA, GO Annotations indirect mature

microRNAs (198):
hsa-let-7a-2-3p hsa-let-7a-5p hsa-let-7c-5p hsa-let-7g-3p hsa-miR-1-3p hsa-miR-103a-3p hsa-miR-107 hsa-miR-1184 hsa-miR-1202 hsa-miR-122-5p hsa-miR-1227-3p hsa-miR-124-3p hsa-miR-1245b-3p hsa-miR-1257 hsa-miR-125a-3p hsa-miR-125a-5p hsa-miR-125b-5p hsa-miR-126-3p hsa-miR-127-3p hsa-miR-1272 hsa-miR-1273h-5p hsa-miR-1277-5p hsa-miR-128-3p hsa-miR-1285-3p hsa-miR-1291
hsa-miR-1343-3p hsa-miR-142-3p hsa-miR-143-3p hsa-miR-148a-3p hsa-miR-148b-3p hsa-miR-155-5p hsa-miR-15a-5p hsa-miR-15b-5p hsa-miR-16-5p hsa-miR-181a-5p hsa-miR-1827 hsa-miR-186-5p hsa-miR-190a-3p hsa-miR-1914-3p hsa-miR-192-3p hsa-miR-195-5p hsa-miR-199a-5p hsa-miR-20b-3p hsa-miR-21-5p hsa-miR-214-3p hsa-miR-218-1-3p hsa-miR-219b-3p hsa-miR-221-3p hsa-miR-221-5p hsa-miR-23a-3p
hsa-miR-23b-3p hsa-miR-25-3p hsa-miR-298 hsa-miR-29a-3p hsa-miR-29b-3p hsa-miR-302a-5p hsa-miR-302f hsa-miR-30a-3p hsa-miR-30a-5p hsa-miR-30b-3p hsa-miR-30c-1-3p hsa-miR-30c-2-3p hsa-miR-3145-5p hsa-miR-3173-3p hsa-miR-3184-5p hsa-miR-3187-5p hsa-miR-32-5p hsa-miR-320a-3p hsa-miR-320c hsa-miR-329-3p hsa-miR-331-3p hsa-miR-34a-5p hsa-miR-3606-5p hsa-miR-361-3p hsa-miR-3612
hsa-miR-362-3p hsa-miR-3622a-3p hsa-miR-3622b-3p hsa-miR-363-3p hsa-miR-3658 hsa-miR-365a-3p hsa-miR-367-3p hsa-miR-3679-3p hsa-miR-3689a-3p hsa-miR-3689b-3p hsa-miR-3689c hsa-miR-375-3p hsa-miR-376a-3p hsa-miR-378j hsa-miR-3924 hsa-miR-3929 hsa-miR-3940-5p hsa-miR-3941 hsa-miR-3972 hsa-miR-412-3p hsa-miR-423-5p hsa-miR-424-5p hsa-miR-4300 hsa-miR-4308 hsa-miR-4310
hsa-miR-4317 hsa-miR-4425 hsa-miR-4450 hsa-miR-4478 hsa-miR-448 hsa-miR-4506 hsa-miR-4507 hsa-miR-451b hsa-miR-4524a-5p hsa-miR-4524b-5p hsa-miR-4539 hsa-miR-455-5p hsa-miR-4643 hsa-miR-4649-3p hsa-miR-466 hsa-miR-4667-3p hsa-miR-4680-5p hsa-miR-4687-3p hsa-miR-4695-5p hsa-miR-4700-3p hsa-miR-4710 hsa-miR-4722-5p hsa-miR-4755-3p hsa-miR-4768-3p hsa-miR-4789-3p
hsa-miR-4789-5p hsa-miR-4790-3p hsa-miR-4793-5p hsa-miR-485-5p hsa-miR-486-5p hsa-miR-487a-3p hsa-miR-490-3p hsa-miR-497-5p hsa-miR-5006-5p hsa-miR-5007-5p hsa-miR-5011-5p hsa-miR-503-5p hsa-miR-504-5p hsa-miR-5189-5p hsa-miR-5193 hsa-miR-5194 hsa-miR-542-3p hsa-miR-5580-3p hsa-miR-5582-5p hsa-miR-5591-5p hsa-miR-603 hsa-miR-6073 hsa-miR-6090 hsa-miR-612 hsa-miR-625-3p
hsa-miR-646 hsa-miR-649 hsa-miR-650 hsa-miR-665 hsa-miR-6721-5p hsa-miR-6726-5p hsa-miR-6734-5p hsa-miR-6738-5p hsa-miR-6742-3p hsa-miR-6746-5p hsa-miR-6749-3p hsa-miR-6754-3p hsa-miR-6757-3p hsa-miR-6765-3p hsa-miR-6771-5p hsa-miR-6779-5p hsa-miR-6780a-5p hsa-miR-6783-3p hsa-miR-6787-3p hsa-miR-6788-5p hsa-miR-6808-5p hsa-miR-6827-5p hsa-miR-6838-5p hsa-miR-6839-5p hsa-miR-6852-5p
hsa-miR-6860 hsa-miR-6884-5p hsa-miR-6887-3p hsa-miR-6889-3p hsa-miR-6891-5p hsa-miR-6893-5p hsa-miR-7-5p hsa-miR-7157-5p hsa-miR-7158-3p hsa-miR-7160-5p hsa-miR-766-3p hsa-miR-7856-5p hsa-miR-8073 hsa-miR-8485 hsa-miR-887-5p hsa-miR-920 hsa-miR-924 hsa-miR-92a-1-5p hsa-miR-92a-3p hsa-miR-92b-3p hsa-miR-93-5p hsa-miR-939-3p hsa-miR-940
